Right heel broadband ultrasound attenuation 4120 raw
Homo sapiens, Enrichr library UK Biobank GWAS v1

Set type: genes mapped to variants associated with a trait
Resource: https://www.ukbiobank.ac.uk/tag/gwas/

Genes (163):
ABR, ACTRT2, AFF1, AHNAK, AQP1, ATP2B1, ATXN7L1, AXIN2, B4GALNT3, BCAS3, BMP4, BNC2, BSN, C11orf58, C22orf31, CADM1, CCDC170, CCDC34, CD109, CDH1, CKB, CREB5, CSTPP1, CTNNB1, CYP19A1,
CYP3A7, DAB2, DEFB136, DIRC3, DNM3, DOCK9, EMP1, EN1, EP300, EPB41L2, EPRS1, ERC2, ESR1, ETS2, EYA1, EYA2, EYA4, FAM167A, FAM234B, FBLIM1, FERMT1, FGF9, FGFRL1, FHOD3, FMN2,
FOXL1, FTO, FZD7, GHR, GNG7, GUCY2D, H2BC11, H4C12, HAO1, HLA-A, HOXA13, HRH1, INSC, INSIG2, IRS2, IRX5, JAG1, JAZF1, KCND3, KREMEN1, LEKR1, LINC02871, LINC02898, LINC02911, LRP4,
LRP5, MARK3, MBL2, MEPE, MIMS1, MKNK2, MPP7, MRPL28, MS4A6E, MSRA, NCAM1, NDP, NGEF, NIBAN2, NPVF, NSMCE4A, NTN1, OR10C1, OTUD4, PDE8A, PIEZO1, PKDCC, PLEKHG4, PLXDC2, POLR2B,
POU5F1B, PPP6R3, PRRX1, PTBP1, RAB11FIP4, RAP1GAP, RARB, RASGRF2, RASSF8, RBM5, RERE, RHOC, RHOJ, RHPN2, RPS6KA5, RREB1, RSPO3, RUNX2, SALL1, SATB2, SBNO2, SEM1, SEPTIN5, SERTAD2, SFRP4,
SLC71A2, SLC9A5, SMAD3, SMARCAD1, SMG6, SOCS2, SOST, SOX4, SPATA13, SPP1, SPTBN1, SRP54, STARD3NL, SULF1, SUPT3H, SURF6, TANC1, TBC1D1, TBX15, TCF7L2, TLE3, TMEM135, TMEM92, TNFRSF11B, TPCN2,
TRIM27, TRPS1, TSPAN12, TTC28, VAC14, WLS, WNT1, WNT16, WNT5B, XKR6, ZBTB40, ZHX3, ZNF438
